# sarcomatoid mesothelioma

Organism: Homo sapiens
Source: Rat Genome Database disease ontology annotations
Evidence codes: ISO sequence orthology

Genes annotated directly (1):
- CDKN2A (cyclin dependent kinase inhibitor 2A): ISO PMID:20065947

Identifier: DOID:4488
Synonyms: malignant fibrous mesothelioma; spindled mesothelioma
Parent terms: is a malignant mesothelioma
